Organism: Drosophila melanogaster
Source: FlyEnrichr library GO Biological Process GeneRIF
Set type: genes linked to the term through PubMed papers that mention both

Genes (11):
192347, DAAM, FoxL1, FRG1, htl, kn, mir-1, Nedd4, Nep4, ths, twi

Set: somatic muscle development (GO:0007525)
